Compound: GW577382
Species: Homo sapiens
Database: Probes & Drugs

Targets (10):
- ABL1 (ABL proto-oncogene 1, non-receptor tyrosine kinase): biochemical pActivity 5.72
- COQ8A (coenzyme Q8A): biochemical pActivity 6.59
- EPHA1 (EPH receptor A1): biochemical pActivity 5.51
- EPHA8 (EPH receptor A8): biochemical pActivity 5.96
- EPHB6 (EPH receptor B6): biochemical pActivity 5.8
- GAK (cyclin G associated kinase): inhibitor; biochemical pActivity 6.52; cellular pActivity 6.77
- LCK (LCK proto-oncogene, Src family tyrosine kinase): biochemical pActivity 5.96
- NLK (nemo like kinase): inhibitor; biochemical pActivity 5.91
- RIPK2 (receptor interacting serine/threonine kinase 2): inhibitor; biochemical pActivity 6.47
- TXK (TXK tyrosine kinase): biochemical pActivity 5.85
